Organism: Homo sapiens
Source: Enrichr library lncHUB lncRNA Co-Expression
Set type: genes whose expression correlates most with the named gene across public RNA-seq samples
Resource: https://amp.pharm.mssm.edu/lnchub/

Genes (100):
ALKBH4 ANKRD54 ARFGAP1 ARL2 ARMC5 B3GAT3 BIN3 BRICD5 C10orf90 C14orf93 C16orf86 C16orf95 C1orf216 CA14 CCDC124 CDC34 CDK5 CDPF1 CEP131 CHCHD6 CLCN7 CLEC4F CTU2 DIRAS1 DNLZ
EID2B EIF4E1B ESS2 ETV2 EXOSC4 FZD9 GP1BB GPATCH3 GPC2 GPSM1 GYPC HBQ1 HDGFL2 HSD11B1L IFI27L1 IFI27L2 INAFM1 KPTN KRT9 LAGE3 LBX1 LIN37 MAD1L1 MAD2L2 MBD3
MBLAC1 MCRIP1 MGAT5B MMP17 MRPL28 NAT14 NCAPH2 NDUFAF8 NEUROG1 NFKBIL1 NOL12 NUDT1 OR52A1 P2RX6 PARVB PDZD7 PMFBP1 POLR2F PRMT7 PRR3 PTTG2 RAC3 RNASEH2C RNF25 RP9
SAC3D1 SH2D7 SLC45A2 SLX9 SNX8 SOX10 SRRM5 ST3GAL3 STK32C STKLD1 TEDC2 TFPT TMCC2 TMEM121 TMEM201 TMEM240 TRMU TSPAN10 TTLL1 TXNL4A VAX2 VPS33B WDR46 WRAP53 ZNF428

Gene list: LINC01971
